Organism: Mus musculus
Source: Mouse Genome Informatics, Mammalian Phenotype annotations of single-gene genotypes

Genes whose perturbation gives this phenotype (1):
- Pitx2 (paired-like homeodomain transcription factor 2): Pitx2<tm1Rsd>/Pitx2<tm1Rsd> PMID:10499586

Phenotype: axial mesoderm hypoplasia
decrease in the number of normal cells in normal arrangement in the axial mesoderm, typically resulting in decreased size
Identifier: MP:0012273
Synonyms: hypoplastic axial mesoderm
Parent terms: is a decreased axial mesoderm size
